negative regulation of G2/M transition of mitotic cell cycle
Nakaseomyces glabratus CBS 138, Gene Ontology annotations

Any signaling pathway that decreases or inhibits the activity of a cell cycle cyclin-dependent protein kinase to modulate the switch from G2 phase to M phase of the mitotic cell cycle.

Identifier: GO:0010972
Synonyms: negative regulation of mitotic entry
Parent terms: is a regulation of G2/M transition of mitotic cell cycle; is a negative regulation of mitotic cell cycle phase transition; is a negative regulation of cell cycle G2/M phase transition
Regulates: negatively regulates G2/M transition of mitotic cell cycle
Child terms with annotated genes: mitotic G2/M transition checkpoint (10); mitotic cytokinesis checkpoint signaling (3)
Aspect: biological process
Evidence codes: IEA electronic annotation

Genes annotated directly: acts upstream of or within, IEA (8):
CAGL0I09504g, CAGL0F00495g, CAGL0I09064g, HOG1, CAGL0F04741g, CAGL0L06182g, PPH21, CAGL0B03509g

Further genes annotated to more specific terms (10):
CAGL0J07216g RAD53 CAGL0K00605g CAGL0G03047g CAGL0L03410g BMH1(B) CAGL0A03256g CAGL0K11440g CAGL0C00473g CAGL0F00451g
